Organism: Mus musculus
Source: Alliance of Genome Resources disease annotations
Evidence codes: IEA electronic annotation

Associated genes (1):
- Tjp2 (tight junction protein 2): implicated via orthology, IEA based on TJP2 (Hsa)

Disease: familial hypercholanemia 1
A steroid inherited metabolic disorder characterized by elevated concentrations of bile acids (usually conjugated), itching, and fat malabsorption, leading to poor overall growth and deficiencies of fat-soluble vitamins that has material basis in homozygous mutation in the TJP2 gene on chromosome 9q21.
Identifier: DOID:0061181
Synonyms: FHCA1
Parent terms: is a autosomal recessive disease; is a Familial Hypercholanemia
